ANPEP
Homo sapiens, Harmonizome dataset Pathway Commons Protein-Protein Interactions

alanyl (membrane) aminopeptidase. Aminopeptidase N is located in the small-intestinal and renal microvillar membrane, and also in other plasma membranes. In the small intestine aminopeptidase N plays a role in the final digestion of peptides generated from hydrolysis of proteins by gastric and pancreatic proteases. Its function in proximal tubular epithelial cells and other cell types is less clear. The large extracellular carboxyterminal domain contains a pentapeptide consensus sequence characteristic of members of the zinc-binding metalloproteinase superfamily. Sequence comparisons with known enzymes of this class showed that CD13 and aminopeptidase N are identical. The latter enzyme was thought to be involved in the metabolism of regulatory peptides by diverse cell types, including small intestinal and renal tubular epithelial cells, macrophages, granulocytes, and synaptic membranes from the CNS. Human aminopeptidase N is a receptor for one strain of human coronavirus that is an important cause of upper respiratory tract infections. Defects in this gene appear to be a cause of various types of leukemia or lymphoma. [provided by RefSeq, Jul 2008] (NCBI Entrez Gene Database, 290)

Link: http://www.ncbi.nlm.nih.gov/gene/290
Set type: interacting protein
Association: protein-protein associations from low-throughput or high-throughput protein-protein interaction data
Measurement: association by data aggregation

Genes (250):
ACACA, ACSL4, ACSS2, ACTA2, ACTB, ACTG1, ACTN1, ACTR1A, AGR2, AGT, AIMP1, ALPG, ALPP, ALYREF, ANXA11, ANXA2, ANXA7, AP1B1, AP3S1, ARCN1, ARF1, ARFGEF2, ARHGAP1, ARHGDIB, ARRB1,
ASAH1, ATP6V1B2, ATP6V1H, BABAM2, BAG6, BPNT1, BZW1, BZW2, C11orf58, CAND1, CAPG, CAPZA1, CAPZA2, CAPZB, CASP3, CBS, CCDC22, CD9, CEP76, CES2, CFL1, CLTA, CLTC, CLTCL1, COASY,
COG1, COG4, COG6, COPA, COPB1, COPB2, COPG1, COPG2, COPS2, COPS3, COPS4, COPS5, COPS6, COPS7A, COPS7B, COPS8, COPZ1, CORO1C, CSE1L, CUL2, CUL3, CUL4A, CYFIP1, DCTN1, DCTN2,
DCTN4, DNAAF5, DNM2, DRG1, DSTN, DTYMK, DYNC1H1, ECPAS, EFHD2, EHD1, ELMO1, ENO1, EPB41L2, ESYT1, EXOC4, EZR, FANCD2, FANCI, FASN, FIG4, FLNA, FLNB, FLNC, FNTB, FOLR1,
FUBP1, G6PD, GAPDH, GDI1, GLMN, GNAI1, GNAI2, GNAI3, GNB1, GNB2, GNE, GPA33, GPN1, HMGB1, HNF1A, HNF4A, HUWE1, ILF3, IPO4, IPO5, IQGAP1, IQGAP2, IQGAP3, KIF5B, KLC4,
KNTC1, KPNB1, LAP3, LASP1, LDHA, LGALS4, LTN1, MAP7, MAPK3, MAPK8, MINPP1, MROH1, MSN, MVB12A, MX1, MYH11, MYH14, MYH9, MYL12B, MYL6, MYL6B, MYO1B, MYO1C, MYO1E, MYO1F,
MYO6, NADSYN1, NAP1L1, NCKAP1, NEDD4, NPM1, NTPCR, OLA1, OSBP, OXSR1, PAICS, PCBP1, PCNA, PDCD6, PDIA3, PDXK, PFKFB2, PFKL, PFKM, PFKP, PHGDH, PIP4K2C, PKM, PLA2G4A, PLCD3,
PLEK2, PLIN3, PLS1, PPIA, PPIB, PPP2R1A, PRDX1, PRKCA, PRKDC, PRPS2, PTER, PYGB, RAB10, RAB11A, RAB11B, RAB5B, RAB5C, RAB7A, RAC1, RAC2, RACK1, RAI14, RAN, RCC2, RSU1,
SCP2, SEC23A, SEPTIN2, SEPTIN7, SEPTIN9, SERBP1, SERPINB1, SERPINB6, SET, SFN, SGTA, SMG1, SNX2, SPTAN1, SPTBN1, SRP14, SRP68, SRP72, ST13P4, STARD10, STAT1, STAT3, STRN3, SUPT16H, TAGLN2,
TALDO1, TKFC, TLN1, TM4SF1, TMPO, TNPO1, TP53I3, TPM3, TPT1, TRIM28, TTC39B, UBA1, UBE2O, UBQLN1, UBXN1, UNC45A, VAC14, VPS35, VSNL1, WDR11, XPO1, XPO5, XPO7, XPOT, ZW10
